# GOBP_NEUTROPHIL_MIGRATION

Organism: Homo sapiens
Source: MSigDB 2026.2.Hs, GO biological process

neutrophil migration

Members (94):
ADAM8, BSG, BST1, C1QBP, C3AR1, C5AR1, C5AR2, CAMK1D, CCL19, CCL21, CCL27, CCL28, CCL3, CCR7, CD177, CD300H, CD74, CD99, CKLF, CXADR, CXCL10, CXCL13, CXCL17, CXCL3, CXCL5,
CXCL6, CXCL8, CXCL9, CXCR1, CXCR2, DAPK2, DNM1L, DPEP1, DPP4, EDN1, EDN2, EDN3, EMP2, FUT4, FUT7, GBF1, GP2, GPR35, IL23A, IRAK4, ITGB2, JAGN1, JAM3, JAML, LGALS3,
MCU, MDK, MIR223, MOSPD2, MPP1, MRGPRX2, MYO1F, NCKAP1L, PDE4B, PECAM1, PERP, PF4, PF4V1, PIK3CA, PIK3CD, PIK3CG, PIKFYVE, PIP5K1C, PLA2G1B, PPBP, PPIA, PPIB, PRTN3, RAC1, RAC2,
RIPOR2, RTN4, S100A12, S100A8, S100A9, SAA1, SLAMF8, SLIT2, SRP54, SYK, TGFB2, THBS4, TIRAP, TNFAIP6, TREM1, UMOD, WDR1, XCL1, XG

Exact source: GO:1990266
